Organism: Mus musculus
Source: Alliance of Genome Resources disease annotations
Evidence codes: IEA electronic annotation

Associated genes (1):
- Cyp2r1 (cytochrome P450, family 2, subfamily r, polypeptide 1): implicated via orthology, IEA based on CYP2R1 (Hsa), cyp2r1 (Dre)

Disease: vitamin D-dependent rickets type 1B
A vitamin D-dependent rickets that is characterized by abnormally low levels of calcitriol and that has material basis in homozygous, compound heterozygous, or heterozygous mutation in the CYP2R1 gene on chromosome 11p15.
Identifier: DOID:0080887
Synonyms: CYP2R1-RELATED CONDITION; pseudovitamin D3 deficiency rickets due to 25-hydroxylase deficiency; selective 25-hydroxyvitamin D3 deficiency; VDDR1B; vitamin D hydroxylation-deficient rickets, type 1B
Parent terms: is a autosomal recessive disease; is a vitamin D-dependent rickets
